microRNA set: PRKG1
Species: Homo sapiens
Database: miEAA, NPInter mature

microRNAs (1):
- hsa-miR-218-1-3p
